Transcription factor: HINFP (histone H4 transcription factor)
Species: Homo sapiens
Database: ChEA3 tissue library, all tissues
Content: genes co-expressed with the factor in samples of this tissue

Co-expressed genes (300):
CA5A, ZBTB8B, ZNF793, SLC35E3, RP11-307A17.2, ZNF713, C5AR2, ZNF26, FAM221A, RPS6KA5, TSLIG3C, MCF2L2, SAG, ZNF556, AP4S1, WTIP, MPV17L, TRIM73, TCF23, LRRC57, C15orf40, CHST12, NPFFR1, HNRNPA1P54, C4orf36,
ZBTB25, CCDC122, OPA3, ZBTB8A, PEX26, OLA1P3, GNRHR2, HCAR1, FTO, RP11-286N22.8, METTL21A, USHBP1, RP5-1000K24.2, ASB3, BCAS4, ZNF383, PKD1L2, ACOT11, ADAMTSL3, GABPB2, ZNF891, ZNF431, RP11-10O17.1, C2orf81, SLC9A4,
PCDHA4, CATSPERG, ASPA, SHISA9, TMEM192, HELB, KIR3DX1, CYSLTR1, CMB9-22P13.1, MORN3, PGBD4, CLN3, RP11-153M7.3, CTD-2521M24.4, C2orf92, EFCAB6, HERC2P5, CDKL5, KLHL33, TAF8, WDPCP, CTC-281F24.3, FAM228B, TFAP4, CYB5R5,
ZNF665, MPLKIP, FAM241A, HERC2P8, TMEM212, ZNF8, P2RX5-TAX1BP3, PRR19, ZKSCAN3, IZUMO2, CFAP97D1, INO80C, AP1M1, RAD51D, TERB1, RILPL1, OR7D2, SPRYD4, RPAP2, ZNF445, TCEANC2, HTN1, ACBD7, TRIM72, AC156455.2,
ZC3H11D, L2HGDH, RPP14, GRAMD4P3, ORC4, ZNF264, OPRD1, TTC7B, TOGARAM2, PDE6A, ZNF99, FRK, AGO3, SLC27A5, GTF2IRD2, FAM227A, TMEM213, ADGRD2, OPHN1, RP11-15G8.1, CCDC125, PCDHB1, SLC25A16, CFAP69, LRMDA,
MORC4, ZNF347, NUGGC, NMNAT1, NEDD4, ZNF382, CRYBB2P1, GEMIN6, ZNF266, TLCD2, CLN5, ZNF506, TCAF2, USP8, XKR9, METTL2B, ZNF101, AC073065.3, CNR2, INTU, PPP5D1P, ZNF850, CACNA1D, SPIRE2, KIAA1328,
SCAND2P, ODF2L, C2CD3, MANSC1, CFAP54, ZNF716, RP11-111M22.2, RP11-586D19.1, AC074019.2, ZNF814, ZNF70, DISP2, RDH13, PAAF1, CSPG4P12, SFXN2, MOGAT3, KRT18P37, HEMK1, TMEM45A, STRC, MIPOL1, XPNPEP3, F2RL3, MBD5,
AP006285.1, AP006285.2, ZNF774, FOXL2NB, UBXN2A, ZNF829, GATD1, BTBD7P1, TMEM266, CRX, NOPCHAP1, AC000367.1, ORAI2, DMAC2L, LHFPL5, RP3-499B10.3, CCDC30, CEACAM22P, ZNF519, SPATA6L, SULT1B1, CATSPER2, YWHAQP5, POLR2J3, MTRFR,
RP11-229P13.2, KCNG4, CHST6, GSTO2, KCTD19, KCNMB1, ZNF785, RASEF, PSPN, C8orf34, ABCA9, RP11-74M13.4, CRPPA, DAPK2, MGAT4C, FUT2, KCNE4, CABP4, ZNF674, TMEM116, EFCAB11, MYLK3, GPALPP1, PDZD7, GK5,
AL354828.2, ABHD1, ZNF587, PLA2G4C, AC010886.2, TSSC2, SEC14L6, ZC3H8, C17orf75, ALG14, RP11-169L17.3, NIFKP4, ZNF527, IGHVII-30-43, CNKSR3, ATP1A4, PCSK7, TSPAN10, KPNA5, FBXO48, NCMAP, ATP10B, OLA1P2, CROCCP3, FSIP2,
ZNF554, REXO1L1P, PDE4C, MRPS17P1, LRTOMT, RP11-598O12.1, ZNF791, YIPF4, LRCH3, ASTN2, SH2D3A, CEP43, SWSAP1, KIAA2012, SLC36A2, SMIM31, RSKR, ATXN3, RNFT2, VWA5B1, HYPK, ZNF726, PRR23C, SCLY, SLC35A3,
RP11-2I17.1, DLEU1, PGM5P2, ZNF37BP, CCDC169, SLC60A2, RASGRP3, ZDHHC24, ZNF670-ZNF695, SFI1, CATSPERB, COQ6, KIF6, WHAMMP3, KCNV1, BLOC1S6, TMEM182, SAMD5, ARHGAP28, ATP9B, ZNF273, PCDHA9, SHOX, MTND4P30, SUZ12P1
